intellectual disability, profound
Homo sapiens, Harmonizome dataset HPO Gene-Disease Associations

Profound mental retardation is defined as an intelligence quotient (IQ) below 20. (Human Phenotype Ontology, HP_0002187)

Link: http://compbio.charite.de/hpoweb/showterm?id=HP:0002187
Set type: phenotype
Association: gene-phenotype associations by mapping disease genes to disease phenotypes
Measurement: association by data aggregation

Genes (30):
- ASXL1 (ASXL transcriptional regulator 1)
- ATIC (5-aminoimidazole-4-carboxamide ribonucleotide formyltransferase/IMP cyclohydrolase)
- BUB1B (BUB1 mitotic checkpoint serine/threonine kinase B)
- CDKL5 (cyclin dependent kinase like 5)
- CLIC2 (CLIC family member 2)
- CRPPA (CDP-L-ribitol pyrophosphorylase A)
- ELOVL4 (ELOVL fatty acid elongase 4)
- ERCC6 (ERCC excision repair 6, chromatin remodeling factor)
- FGFR3 (fibroblast growth factor receptor 3)
- FH (fumarate hydratase)
- FKRP (fukutin related protein)
- HSPD1 (heat shock protein family D (Hsp60) member 1)
- IDS (iduronate 2-sulfatase)
- LARGE1 (LARGE xylosyl- and glucuronyltransferase 1)
- MECP2 (methyl-CpG binding protein 2)
- NDE1 (nudE neurodevelopment protein 1)
- OCLN (occludin)
- PIK3R2 (phosphoinositide-3-kinase regulatory subunit 2)
- POMGNT1 (protein O-linked mannose N-acetylglucosaminyltransferase 1 (beta 1,2-))
- POMT1 (protein O-mannosyltransferase 1)
- POMT2 (protein O-mannosyltransferase 2)
- RAB18 (RAB18, member RAS oncogene family)
- SEPSECS (Sep (O-phosphoserine) tRNA:Sec (selenocysteine) tRNA synthase)
- SHROOM4 (shroom family member 4)
- SPTAN1 (spectrin alpha, non-erythrocytic 1)
- ST3GAL3 (ST3 beta-galactoside alpha-2,3-sialyltransferase 3)
- STRA6 (signaling receptor and transporter of retinol STRA6)
- TREX1 (three prime repair exonuclease 1)
- TUBA8 (tubulin alpha 8)
- UBB (ubiquitin B)
